Organism: Caenorhabditis elegans
Source: WormCat

Genes (82):
- cyp-13A1 (Putative cytochrome P450 CYP13A1)
- cyp-13A10 (Putative cytochrome P450 CYP13A10)
- cyp-13A11 (Cytochrome P450)
- cyp-13A12 (Cytochrome P450)
- cyp-13A2 (Putative cytochrome P450 CYP13A2)
- cyp-13A3 (Putative cytochrome P450 CYP13A3)
- cyp-13A4 (Putative cytochrome P450 CYP13A4)
- cyp-13A5 (Putative cytochrome P450 CYP13A5)
- cyp-13A6 (Putative cytochrome P450 CYP13A6)
- cyp-13A7 (Putative cytochrome P450 CYP13A7)
- cyp-13A8 (Putative cytochrome P450 CYP13A8)
- cyp-13B1 (Putative cytochrome P450 cyp-13B1)
- cyp-13B2 (Cytochrome P450)
- cyp-14A1 (CYtochrome P450 family)
- cyp-14A2 (CYtochrome P450 family)
- cyp-14A3 (CYtochrome P450 family)
- cyp-14A4 (CYtochrome P450 family)
- cyp-23A1 (CYtochrome P450 family)
- cyp-25A1 (Cytochrome P450)
- cyp-25A2 (Cytochrome P450)
- cyp-25A3 (Cytochrome P450)
- cyp-25A4 (Cytochrome P450)
- cyp-25A6 (CYtochrome P450 family)
- cyp-29A2 (Cytochrome P450)
- cyp-29A3 (Cytochrome P450)
- cyp-29A4 (Cytochrome P450)
- cyp-31A3 (CYtochrome P450 family)
- cyp-31A5 (CYtochrome P450 family)
- cyp-32A1 (Cytochrome P450)
- cyp-32B1 (Cytochrome P450 4c3)
- cyp-33A1 (CYtochrome P450 family)
- cyp-33B1 (CYtochrome P450 family)
- cyp-33C1 (CYtochrome P450 family)
- cyp-33C11 (CYtochrome P450 family)
- cyp-33C12 (CYtochrome P450 family)
- cyp-33C2 (CYtochrome P450 family)
- cyp-33C3 (CYtochrome P450 family)
- cyp-33C4 (CYtochrome P450 family)
- cyp-33C5 (CYtochrome P450 family)
- cyp-33C6 (CYtochrome P450 family)
- cyp-33C8 (CYtochrome P450 family)
- cyp-33C9 (CYtochrome P450 family)
- cyp-33D1 (CYtochrome P450 family)
- cyp-33D3 (CYtochrome P450 family)
- cyp-33E1 (CYtochrome P450 family)
- cyp-33E2 (CYtochrome P450 family)
- cyp-33E3 (CYtochrome P450 family)
- cyp-34A1 (CYtochrome P450 family)
- cyp-34A10 (CYtochrome P450 family)
- cyp-34A2 (CYtochrome P450 family)
- cyp-34A5 (CYtochrome P450 family)
- cyp-34A6 (CYtochrome P450 family)
- cyp-34A7 (CYtochrome P450 family)
- cyp-34A8 (CYtochrome P450 family)
- cyp-34A9 (CYtochrome P450 family)
- cyp-35A1 (CYtochrome P450 family)
- cyp-35A2 (CYtochrome P450 family)
- cyp-35A3 (CYtochrome P450 family)
- cyp-35A4 (CYtochrome P450 family)
- cyp-35A5 (CYtochrome P450 family)
- cyp-35B1 (CYtochrome P450 family)
- cyp-35B2 (CYtochrome P450 family)
- cyp-35B3 (CYtochrome P450 family)
- cyp-35C1 (CYtochrome P450 family)
- cyp-35D1 (putative cytochrome P450 cyp-35D1)
- cyp-36A1 (putative cytochrome P450 CYP36A1)
- cyp-37A1 (CYtochrome P450 family)
- cyp-37B1 (Cytochrome P450)
- cyp-42A1 (Cytochrome P450 4V2)
- cyp-43A1 (Cytochrome P450)
- cyp-44A1 (putative cytochrome P450 CYP44)
- cytb-5.2 (Cytochrome b5 heme-binding domain-containing protein)
- D2023.1 (Cytochrome b5;Cytochrome b5 heme-binding domain-containing protein;Serpentine Receptor, class T)
- dach-1 (CYtochrome P450 family)
- F39G3.4 (Cytochrome b561 domain-containing protein)
- F39G3.5 (Cytochrome b561 domain-containing protein)
- F55H2.5 (Putative transmembrane ascorbate-dependent reductase CYB561 homolog)
- F58B4.2 (Cytochrome b5 heme-binding domain-containing protein)
- K10D11.3 (CUB-like domain-containing protein)
- K10D11.6 (CUB-like domain-containing protein)
- tag-131 (Neuferricin homolog)
- Y52B11A.3 (Cytochrome-b5 reductase;cytochrome-b5 reductase)

Category: Stress response: detoxification: CYP
